Gene list: MP_ABNORMAL_RETE_TESTIS_MORPHOLOGY
Species: Mus musculus
Database: MSigDB 2026.2.Mm, Mammalian Phenotype Ontology
Description: any structural anomaly of the network of canals at the termination of the straight tubules in the mediastinum testis
Exact source: MP:0006416

Members (8):
Aqp1, Car2, E2f5, Esr1, Lgr4, Ncoa2, Nr0b1, Slc9a3
